Set: myoclonus
Species: Mus musculus (genes given as human orthologs)
Database: Harmonizome dataset MPO Gene-Phenotype Associations
Description: Very brief, involuntary random muscular contractions occurring at rest, in response to sensory stimuli, or accompanying voluntary movements. (Human Phenotype Ontology, HP_0001336)
Link: http://www.informatics.jax.org/searches/Phat.cgi?id=MP:0000243
Set type: phenotype
Association: gene-phenotype associations from phenotyping studies of knockout mice
Measurement: association by various assays depending on phenotype

Genes (27):
- ALDH5A1 (aldehyde dehydrogenase 5 family member A1)
- ARX (aristaless related homeobox)
- ATXN7 (ataxin 7)
- BSN (bassoon presynaptic cytomatrix protein)
- CACNA2D2 (calcium voltage-gated channel auxiliary subunit alpha2delta 2)
- CIT (citron rho-interacting serine/threonine kinase)
- CSTB (cystatin B)
- EFHC1 (EF-hand domain containing 1)
- EPM2A (EPM2A glucan phosphatase, laforin)
- GAD2 (glutamate decarboxylase 2)
- KCNA1 (potassium voltage-gated channel subfamily A member 1)
- KCNC2 (potassium voltage-gated channel subfamily C member 2)
- KCNJ11 (potassium inwardly rectifying channel subfamily J member 11)
- MYO5A (myosin VA)
- NEU1 (neuraminidase 1)
- NHLRC1 (NHL repeat containing E3 ubiquitin protein ligase 1)
- NPAS4 (neuronal PAS domain protein 4)
- NRP2 (neuropilin 2)
- PCMT1 (protein-L-isoaspartate (D-aspartate) O-methyltransferase)
- PLAUR (plasminogen activator, urokinase receptor)
- PPARGC1A (PPARG coactivator 1 alpha)
- PPT1 (palmitoyl-protein thioesterase 1)
- PPT2 (palmitoyl-protein thioesterase 2)
- SCN8A (sodium voltage-gated channel alpha subunit 8)
- SGCE (sarcoglycan epsilon)
- SLC7A10 (solute carrier family 7 member 10)
- SNAP25 (synaptosome associated protein 25)
